Organism: Homo sapiens
Source: ChEA3, ARCHS4 co-expression library
Content: the 300 genes whose expression follows the factor's most closely across public RNA-seq samples

Co-expressed genes (300):
QRFPR MRPL14 S100A14 TRIM28 MCM5 MCM3 PAICS H2AX RCC2 HNRNPAB MCM7 NCAPD2 CAD SNRPA APEX1 LMNB2 RPL29 TCF3 EIF5A PRMT1 EEF1A1 MYBL2 LMNB1 KIFC1 FOXM1
AHCY HNRNPL SSRP1 MTHFD1 HNRNPUL1 MTA2 RPL27 ATIC IMPDH2 TTLL12 HNRNPA1 RPL8 TIMELESS LIG1 CHAF1A PARP1 MCM6 PFAS RCC1 MYBBP1A CDCA5 HCFC1 POLD1 CARM1 SF3B3
TYMS MAZ JPT2 RAVER1 RPL3 RPLP0 ALYREF U2AF2 NONO ILF3 MCM4 RPL12 LARP1 PCNA NACC1 SUPT16H SMARCC1 HMGA1 SHMT2 RPS5 RPS3 FANCI UNG PRPF19 NOLC1
TFDP1 EEF1G EEF2 NCAPG2 GAPDH MRPS21P1 PA2G4 RNASEH2A INCENP ZC3H4 RPL10A SNRPEP6 PRPF8 DDX54 SEPHS1 PKMYT1 GINS1 BANF1 E2F1 CDC6 RPS10 FUS RPL7A DHFR TUBB
CDT1 RPL18 CBX2 FEN1 IPO5 SERINC1 SMO RFC3 RPS2 BAX RPS11 PHGDH HSPD1 MSH2 SAE1 CCT7 POLD2 RPL18A KPNB1 RPS6 NPM1 IPO4 MEN1 RPS7 ERH
XRCC5 PDE4DIP UHRF1 HASPIN G3BP1 MAPRE3 XRCC3 RRP1B TKT DTL SLC7A1 CDCA7L RAD54L NPM3 CDC25A PLK1 NUP62 NDFIP1 TACC3 EPHB4 ITM2B CCNF SERBP1 TPX2 RUVBL1
IDS CDCA7 GINS2 HELLS MTA1 VRTN HSP90AB1 IQGAP3 TMPO CALM1 TK1 HNRNPF RPSA TICRR EIF4G1 LDHB DAZAP1 PHC1 SMC1A DHX33 MSH6 MCM10 ESPL1 TRAF7 YWHAE
BUB1B PES1 FBL FANCG SLC1A5 WDHD1 CENPO SF3B4 SLC25A6 SYNCRIP PELP1 RPS2P5 ANP32A PHB1 KHDRBS1 WDR5 TGIF2 SENP3 SINHCAF HNRNPD ATP5MC2 RAN EIF3E UBA1 CHERP
ERCC2 SF3A2 NASP PABPC1 ZSCAN10 SMARCB1 GABARAPL1 HDAC1 ENO1 NDRG4 STIP1 SMARCD2 TEAD2 PRRC2A NUP205 SNRPB HNRNPM EIF3C PHB2 NME2 IGF2BP1 CASP2 PGAM5 SF3A1 DNMT3B
GATAD2A MTURN ZNF598 SNRNP200 FKBP4 BLZF2P CCT3 BTF3 LIN28A SET DPPA4 RPS4X RACGAP1 THRAP3 CNOT9 LSM12 TRIM71 RPL28 DARS2 TCF19 STXBP1 POLE POLR1A RRM2 NCLN
RRM1 LETM1 BIRC5 RPL10 PPM1G CCNA2 TTF2 NT5DC2 DDX11 NUP188 NSD2 NOB1 HNRNPA0 SAMD1 BLM DPP3 CSE1L DHX37 HNRNPC PKN3 ZWINT AURKB NCAPD3 RTN1 PDCD11
TRIP6 NUP210 ALDH16A1 SRSF1 RPS9 NAP1L1 KIAA0513 ALDH1B1 DHX9 RPA1 CDCA4 MAPT TCOF1 EIF2S3 HAUS5 GNAO1 NAT10 CDCA8 MELK MAP1A SKA3 CTPS1 GTSE1 EIF3D EIF4B

Transcription factor: TP53 (tumor protein p53)
